# L-serine transmembrane transporter activity

Organism: Homo sapiens
Source: Harmonizome dataset GO Molecular Function Annotations 2025
Set type: molecular function
Association: gene-molecular function associations from curated gene annotations
Measurement: association by literature curation

Catalysis of the transfer of L-serine from one side of a membrane to the other. L-serine is the L-enantiomer of 2-amino-3-hydroxypropanoic acid. (Gene Ontology, GO_0015194)

Genes (8):
SLC7A10 SLC38A5 SERINC3 SFXN3 SLC1A4 SFXN1 SLC38A2 SERINC5

Link: http://amigo.geneontology.org/amigo/term/GO:0015194
